Disease: Infantile onset spinocerebellar ataxia
Species: Homo sapiens
Database: DisGeNET, all sources
UMLS: C1849096
Class: Disease or Syndrome

Score 0.3 or more (1):
TWNK

Score below 0.1, mostly text-mined (5):
CHMP1B, SPTBN2, POLG, ATXN8OS, SLF2
